Gene set: Congenital adrenal hyperplasia
Species: Homo sapiens
Database: Enrichr library Rare Diseases GeneRIF Gene Lists
Set type: genes associated with a disease
Resource: https://www.ncbi.nlm.nih.gov/gene/about-generif

Genes (50):
ABCC1, ADIPOQ, AGTR1, AKR1C3, AR, ARMC5, C4A, C4B, CDKN1C, CFTR, CHGA, CYB5A, CYP11A1, CYP11B1, CYP11B2, CYP17A1, CYP19A1, CYP21A1P, CYP21A2, CYP2C19, CYP3A4, GK, HLA-B, HLA-DQA1, HLA-DRB1,
HSD11B2, HSD17B1, HSD3B1, HSD3B2, IGF1, IGFBP3, KCNJ5, LEP, MC2R, NF1, NR0B1, NR1I3, NR3C1, NR5A1, PCNA, PDE8B, POR, PRKACA, PROP1, SDHB, STAR, TNFRSF11B, TNFSF11, TNXB, VDR
